# MLL1 complex

Organism: Homo sapiens
Source: Harmonizome dataset GO Cellular Component Annotations 2023
Set type: cellular component
Association: gene-cellular component associations from curated gene annotations
Measurement: association by literature curation

A protein complex that can methylate lysine-4 of histone H3. MLL1/MLL is the catalytic methyltransferase subunit, and the complex also contains the core components ASH2L, HCFC1/HCF1 WDR5 and RBBP5. (Gene Ontology, GO_0071339)

Genes (31):
PRPF31, ASH2L, HCFC2, BACC1, E2F6, MAX, TEX10, RUVBL2, TAF6, KAT8, INO80C, TAF9, TAF4, TAF1, HCFC1, RBBP5, KMT2A, LAS1L, DPY30, MEN1, WDR5, MGAM, CHD8, PHF20, MCRS1,
TAF7, RNF2, SENP3, RUVBL1, PELP1, KANSL1

Link: http://amigo.geneontology.org/amigo/term/GO:0071339
